GO term: intracellular protein localization
Species: Gallus gallus
Database: Gene Ontology annotations
Description: Any process in which a protein is transported to, or maintained in, a specific location.
Identifier: GO:0008104
Synonyms: cellular protein localisation; cellular protein localization; protein localisation
Parent terms: is a macromolecule localization
Child terms with annotated genes: intracellular protein transport (339); protein transport (476); protein import into peroxisome matrix, docking (4); protein localization to organelle (393); protein localization to cell surface (16); protein localization to phagophore assembly site (9); protein localization to myelin sheath abaxonal region (1); apical protein localization (4); maintenance of protein location (31); protein insertion into membrane (26); protein localization to somatodendritic compartment (1); protein localization to membrane (178); protein localization to cell division site (2); protein localization involved in establishment of planar polarity (1); protein localization to axon (1); protein localization to cell junction (53); protein localization to cell leading edge (1); protein localization to perinuclear region of cytoplasm (7); protein localization to cell periphery (134)
Aspect: biological process
Further genes annotated only to more specific terms: 842
Evidence codes: IBA biological aspect of ancestor; IEA electronic annotation; IMP mutant phenotype; ISS sequence or structural similarity

Genes annotated directly (7):
- BCL6 (BCL6 transcription repressor): involved in, ISS PMID:15860730
- CTNNA2 (catenin alpha 2): involved in, IMP (has input CDH7; has input CDH7; has input UniProtKB:Q8AWW2; has input CDH7) PMID:24882712
- DDX42 (DEAD-box helicase 42): involved in, IEA; ISS
- GRIP1 (glutamate receptor interacting protein 1): involved in, ISS
- IST1 (IST1, ESCRT-III associated factor): involved in, IBA; IEA
- LAMTOR3 (late endosomal/lysosomal adaptor, MAPK and MTOR activator 3): involved in, IEA; ISS
- PALM (paralemmin): involved in, ISS PMID:9813098

Genes annotated directly: involved in, IBA (28):
- AKAP10 (A-kinase anchoring protein 10)
- AKAP11 (A-kinase anchoring protein 11)
- AMN (amnion associated transmembrane protein)
- BBS7 (Bardet-Biedl syndrome 7)
- CASK (calcium/calmodulin dependent serine protein kinase)
- EXOC8 (exocyst complex component 8)
- HEATR5A (HEAT repeat containing 5A)
- HEATR5B (HEAT repeat containing 5B)
- NPHP1 (nephrocystin 1)
- ODR4 (odr-4 GPCR localization factor homolog)
- PARD3B (par-3 family cell polarity regulator beta)
- SEPTIN12 (septin 12)
- SEPTIN14 (septin 14)
- SEPTIN2 (septin 2)
- SEPTIN2L (septin 2 like)
- SEPTIN3 (septin 3)
- SEPTIN4 (septin 4)
- SEPTIN6 (septin 6)
- SEPTIN7 (septin 7)
- SEPTIN9 (septin 9)
- SFN (stratifin)
- STK11IP (serine/threonine kinase 11 interacting protein)
- YWHAB (tyrosine 3-monooxygenase/tryptophan 5-monooxygenase activation protein beta)
- YWHAE (tyrosine 3-monooxygenase/tryptophan 5-monooxygenase activation protein epsilon)
- YWHAG (tyrosine 3-monooxygenase/tryptophan 5-monooxygenase activation protein gamma)
- YWHAH (tyrosine 3-monooxygenase/tryptophan 5-monooxygenase activation protein eta)
- YWHAQ (tyrosine 3-monooxygenase/tryptophan 5-monooxygenase activation protein theta)
- YWHAZ (tyrosine 3-monooxygenase/tryptophan 5-monooxygenase activation protein zeta)

Genes annotated directly: involved in, IEA (39):
AKAIN1, ANK2, AP4B1, ARFIP1, ARFIP2, AXIN2, BIN3, C2CD5, CACNG3, CEP128, CEP250, CEP78, CPE, CROCC, DMD, DOC2B, ERCC3, FBN1, FOXJ1, GGA1, GJA1, GRID2, IFT122, ITSN1, LAMTOR1,
LRRK2, MGAT3, MPP5, MYO6, MYO7A, NIN, PRPF19, RAB35, RAP2A, SEC16A, TNS4, ULK1, VPS54, WDR19
